PMC5263129-Table2.XLSX-MSC-Mesenchymal Stem Cells MSC
Homo sapiens, Enrichr library Rummagene transcription factors

Study: PMC5263129
Set type: gene sets mined from supplementary tables of open-access papers
Resource: https://rummagene.com/

Genes (79):
- ABCG2 (ATP binding cassette subfamily G member 2 (JR blood group))
- ABHD3 (abhydrolase domain containing 3, phospholipase)
- ANK3 (ankyrin 3)
- ATF3 (activating transcription factor 3)
- ATF4 (activating transcription factor 4)
- ATF6 (activating transcription factor 6)
- CBX3 (chromobox 3)
- CCNA2 (cyclin A2)
- CCNB1 (cyclin B1)
- CCNB2 (cyclin B2)
- CCND1 (cyclin D1)
- CCND3 (cyclin D3)
- CCNE1 (cyclin E1)
- CCNE2 (cyclin E2)
- CDC25A (cell division cycle 25A)
- CDK2 (cyclin dependent kinase 2)
- CDK4 (cyclin dependent kinase 4)
- CDK6 (cyclin dependent kinase 6)
- CDKN1A (cyclin dependent kinase inhibitor 1A)
- CDT1 (chromatin licensing and DNA replication factor 1)
- CEBPB (CCAAT enhancer binding protein beta)
- CEBPG (CCAAT enhancer binding protein gamma)
- E2F1 (E2F transcription factor 1)
- E2F4 (E2F transcription factor 4)
- E2F7 (E2F transcription factor 7)
- EGR1 (early growth response 1)
- EIF1 (eukaryotic translation initiation factor 1)
- ERBB2 (erb-b2 receptor tyrosine kinase 2)
- EWSR1 (EWS RNA binding protein 1)
- FST (follistatin)
- GADD45A (growth arrest and DNA damage inducible alpha)
- GAPDH (glyceraldehyde-3-phosphate dehydrogenase)
- GMNN (geminin DNA replication inhibitor)
- H2AC4 (H2A clustered histone 4)
- H2AC8 (H2A clustered histone 8)
- H2AJ (H2A.J histone)
- HES1 (hes family bHLH transcription factor 1)
- HES2 (hes family bHLH transcription factor 2)
- HIRA (histone cell cycle regulator)
- ID1 (inhibitor of DNA binding 1)
- IL1B (interleukin 1 beta)
- IL6 (interleukin 6)
- MAGOH (mago homolog, exon junction complex subunit)
- MCM6 (minichromosome maintenance complex component 6)
- MDM2 (MDM2 proto-oncogene)
- MKI67 (marker of proliferation Ki-67)
- MMP1 (matrix metallopeptidase 1)
- NANOG (Nanog homeobox)
- NANOGP1 (Nanog homeobox pseudogene 1)
- NANOGP8 (Nanog homeobox retrogene P8)
- NOTCH1 (notch receptor 1)
- NOTCH3 (notch receptor 3)
- NOTCH4 (notch receptor 4)
- PA2G4 (proliferation-associated 2G4)
- PCNA (proliferating cell nuclear antigen)
- PDGFB (platelet derived growth factor subunit B)
- POLR2B (RNA polymerase II subunit B)
- POU5F1 (POU class 5 homeobox 1)
- POU5F1B (POU class 5 homeobox 1B)
- PROM1 (prominin 1)
- RB1 (RB transcriptional corepressor 1)
- RBL1 (RB transcriptional corepressor like 1)
- RBL2 (RB transcriptional corepressor like 2)
- RPL7 (ribosomal protein L7)
- RPS10 (ribosomal protein S10)
- RPS26 (ribosomal protein S26)
- RPS26P11 (ribosomal protein S26 pseudogene 11)
- RUNX1 (RUNX family transcription factor 1)
- SAXO6 (stabilizer of axonemal microtubules 6)
- SERPINB2 (serpin family B member 2)
- SNAI1 (snail family transcriptional repressor 1)
- SNAI2 (snail family transcriptional repressor 2)
- SOX2 (SRY-box transcription factor 2)
- SUZ12 (SUZ12 polycomb repressive complex 2 subunit)
- TAF15 (TATA-box binding protein associated factor 15)
- TP53 (tumor protein p53)
- TSPYL4 (TSPY like 4)
- VIM (vimentin)
- YWHAZ (tyrosine 3-monooxygenase/tryptophan 5-monooxygenase activation protein zeta)
